GO term: meiotic spindle pole body
Species: Aspergillus nidulans FGSC A4
Database: Gene Ontology annotations
Description: The microtubule organizing center that forms as part of the meiotic cell cycle; functionally homologous to the animal cell centrosome.
Identifier: GO:0035974
Parent terms: is a spindle pole body
Aspect: cellular component
Evidence codes: IBA biological aspect of ancestor; IEA electronic annotation

Genes annotated directly (1):
- ANIA_04664 (protein nudN): is active in, IBA

Genes annotated directly: is active in, IEA (4):
- ANIA_05873 (protein gcpB)
- ANIA_06288 (protein mobA)
- ANIA_08751 (serine/threonine-protein kinase sidB)
- nudG (dynein light chain nudG)
